# cytoskeleton-nuclear membrane anchor activity

Organism: Caenorhabditis elegans
Source: Gene Ontology annotations
Aspect: molecular function
Evidence codes: IPI physical interaction

The binding activity of a molecule that brings together a cytoskeletal protein or protein complex and a nuclear membrane lipid or membrane-associated protein, in order to maintain the localization of the cytoskeleton at a specific location of the nuclear membrane.

Complexes and other annotated entities (1):
- unc-83-unc-84 LINC complex: enables, IPI PMID:16481402

Identifier: GO:0140444
Synonyms: cytoskeletal protein-nuclear membrane adaptor activity; cytoskeletal protein-nuclear membrane anchor activity; cytoskeleton nuclear membrane anchor activity; nuclear membrane-cytoskeleton anchor activity
Parent terms: is a protein-membrane adaptor activity
